# I-3 (Inhibitor-3)

Organism: Drosophila melanogaster
Source: GTRD 18.06
Method: at least one ChIP-seq meta-cluster of the factor in the promoter, -1000 to +100 bp from the transcription start site

Bound genes (1211):
140up, aay, Ac13E, Ac78C, Acat1, Acbp1, Acn, Ada3, Adck1, Adck5, Adgf-A2, Adsl, alc, Alg3, Alh, Alp12, alphaCOP, alt, Ama, amon, AMPdeam, Amun, Ank2, AnxB10, aos,
aph-1, Apoltp, app, APP-BP1, Aptx, aralar1, Argk1, Arl1, Arl5, armi, Art3, aru, AsnS, ASPP, asRNA:CR11538, asRNA:CR42254, asRNA:CR43243, asRNA:CR43257, asRNA:CR43469, asRNA:CR43933, asRNA:CR44031, asRNA:CR44169, asRNA:CR44293, asRNA:CR44429, asRNA:CR44512,
asRNA:CR44996, asRNA:CR45281, asRNA:CR45682, asRNA:CR45827, asRNA:CR45908, asRNA:CR45928, asRNA:CR46145, asRNA:CR46264, Atet, Atg17, Atg18a, Atg2, Atg4b, ATPsynCF6, Aven, Bacc, ball, bbg, bbx, BCAS2, Bcat, Bdp1, BEAF-32, Bem46, ben,
Best1, beta4GalNAcTB, betaggt-I, betaTub56D, bgcn, Bhmt, bi, bib, bic, Bicra, blot, blow, blw, Boot, bowl, br, Brf, brm, brwl, Btk, btsz, Bulli, bves, C1GalTA, C3G,
C901, Ca-alpha1T, cad, cag, CAH3, CalpB, caly, can, CAP, capu, CBP, Cchl, CCT8, Cdc16, Cen, CenG1A, CG10077, CG10098, CG10147, CG10165, CG10211, CG10237, CG10338, CG10365, CG10383,
CG10413, CG10433, CG10467, CG10527, CG10555, CG10602, CG10628, CG10660, CG10747, CG10958, CG10962, CG11041, CG11151, CG11170, CG11267, CG11275, CG11309, CG11357, CG1142, CG11597, CG11710, CG11723, CG11857, CG11964, CG12075,
CG1208, CG12093, CG12118, CG12194, CG12206, CG12253, CG12268, CG1227, CG12316, CG12321, CG1236, CG12523, CG12643, CG1275, CG12877, CG12929, CG12935, CG12942, CG13016, CG13018, CG13046, CG13047, CG13068, CG13082, CG13085,
CG13101, CG13204, CG13384, CG13390, CG13501, CG13566, CG13631, CG13671, CG13807, CG13876, CG13919, CG13921, CG13931, CG13933, CG14079, CG14100, CG14207, CG14315, CG14342, CG14352, CG14406, CG14502, CG14805, CG14817, CG14853,
CG14965, CG14968, CG15211, CG15237, CG15249, CG15387, CG15529, CG15628, CG15646, CG15717, CG15771, CG15784, CG15822, CG15894, CG1607, CG1632, CG1635, CG1662, CG16721, CG17075, CG17104, CG17260, CG17294, CG17574, CG17646,
CG17726, CG17778, CG1785, CG17896, CG17919, CG1792, CG17977, CG17982, CG18128, CG1827, CG18428, CG18622, CG1888, CG1896, CG1907, CG1943, CG2004, CG2100, CG2246, CG2258, CG2540, CG2608, CG2617, CG2698, CG2747,
CG2772, CG2816, CG2930, CG3009, CG3032, CG30349, CG30411, CG3104, CG31076, CG31174, CG31176, CG31224, CG31262, CG31431, CG31550, CG31650, CG31705, CG31778, CG31789, CG31793, CG31808, CG31886, CG31952, CG32022, CG32100,
CG32115, CG32137, CG32182, CG32195, CG32243, CG32369, CG32512, CG32590, CG32687, CG32767, CG32772, CG32816, CG32856, CG32982, CG3309, CG33116, CG33170, CG33229, CG33514, CG33995, CG34007, CG34038, CG34056, CG34126, CG34196,
CG34206, CG34221, CG34289, CG34316, CG34355, CG3437, CG34377, CG34398, CG34417, CG3552, CG3603, CG3625, CG3638, CG3655, CG3698, CG3740, CG3777, CG3788, CG3792, CG3817, CG3909, CG3961, CG4042, CG4101, CG4199,
CG42240, CG42260, CG42268, CG42306, CG42307, CG42353, CG42360, CG42361, CG42374, CG42524, CG42637, CG42694, CG42747, CG42784, CG42837, CG4297, CG43102, CG4313, CG43347, CG4338, CG43658, CG43736, CG43783, CG44000, CG44001,
CG4408, CG44286, CG44569, CG44838, CG4496, CG45064, CG45065, CG45080, CG45544, CG4558, CG4572, CG4586, CG4593, CG4598, CG46308, CG4658, CG4686, CG4707, CG4743, CG4766, CG4839, CG4860, CG4914, CG4950, CG5001,
CG5003, CG5098, CG5131, CG5160, CG5254, CG5335, CG5439, CG5541, CG5555, CG5611, CG5757, CG5758, CG5846, CG5885, CG5888, CG5910, CG5946, CG5953, CG6006, CG6178, CG6204, CG6330, CG6511, CG6550, CG6565,
CG6770, CG6891, CG6927, CG6983, CG7029, CG7099, CG7148, CG7183, CG7220, CG7330, CG7362, CG7369, CG7394, CG7530, CG7536, CG7632, CG7639, CG7720, CG7737, CG7744, CG7806, CG7810, CG7943, CG7950, CG7988,
CG7992, CG8034, CG8036, CG8067, CG8079, CG8132, CG8142, CG8188, CG8202, CG8301, CG8306, CG8320, CG8420, CG8483, CG8788, CG8892, CG9004, CG9008, CG9147, CG9399, CG9471, CG9522, CG9747, CG9784, CG9801,
CG9815, CG9890, CG9921, CG9948, chas, chb, Chd1, cher, chif, CHMP2B, chn, Chro, Cht11, Cht7, Ciao1, cic, cin, Cip4, ckn, ClC-a, cm, cmb, cnc, Cnep1r2, CngA,
cnn, Cnx99A, comm2, Coop, Coq3, coro, Corp, Cp190, cpo, Cpr62Ba, Cpr72Eb, Cpsf100, CR15345, CR42490, CROT, cry, CstF64, ct, Ctf4, cu, Cul5, Cyp310a1, Cyp6a16, Cyp6a2, Cyp6u1,
Cyp6v1, Dad1, DCP2, DEF8, deltaCOP, Dh31-R, Dhps, Dic1, didum, DIP1, dl, Dll, dmGlut, DnaJ-H, DNaseII, dnc, Dnz1, Dp, Dp1, dpa, Dph1, Dph4, Dpit47, Dpp10, dpr20,
ds, dsd, Dsp1, Dtwd2, Duox, Dus2, Dus3, Dysb, E(spl)m2-BFM, E(spl)m7-HLH, E(spl)mdelta-HLH, E(z), Edem1, eEF1gamma, eg, egl, eIF1, eIF2Bbeta, eIF4EHP, eIF5B, eIF6, elav, elm, Elp5, Elp6,
EMC6, Ent2, Eogt, ERR, Faf2, Fatp2, FBgn0003328, FBgn0019643, FBgn0028336, FBgn0033356, FBgn0036999, FBgn0037010, FBgn0050456, FBgn0053199, FBgn0086031, FBgn0086080, FBgn0259700, FBgn0264816, FBgn0265180, FBgn0265191, fbp, Fbw5, Fbxl4, Fem-1, Fer1HCH,
Fer2LCH, Fhos, Fie, Fkbp14, fkh, Flo2, Fmo-1, Fmo-2, fng, for, Fs, Fsn, Fur1, fws, fzr, Galphao, gammaSnap1, gammaTub23C, Gapdh2, Gbp1, Gbp2, Gbs-70E, Gbs-76A, gce, Gcn5,
GCS2beta, Gdap2, gfzf, GIIIspla2, GILT2, Gint3, gish, Gk1, Glyp, Gmd, GNBP1, GNBP2, GNBP3, Golgin97, Gp150, Gpat4, Gprk2, Gr32a, Grip71, GrlHz, gro, Gs2, GstE13, GstT4, Gug,
Gyc76C, H2.0, Hat1, Hdc, hdly, heca, Hem, Hers, Hexo2, hfw, Hibch, His2Av, Hmg-2, Hmgs, HmgZ, Hmt4-20, hoe1, HP6, Hpf1, HPS1, Hr3, Hr78, Hr96, Hs2st, Hs3st-A,
Hsc70-4, Hsp83, Icmt, idc, Ide, Idgf2, Idh3g, Ids, Idua, IleRS, Ilp7, imd, Ing5, Ino80, IntS4, IntS6, Inx2, Inx7, Ip259, Ir94h, Irbp, Irbp18, Irk2, ITP, jar,
jbug, Jhbp2, Jheh1, jigr1, js, Kah, Kal1, Karl, Karybeta3, Keap1, Kmn2, l(1)G0196, l(1)G0320, l(2)37Bb, l(2)gd1, l(3)04053, lama, Lamtor3, larp, Ldh, LeuRS-m, lig, lin-52, Lip4, Lipt1,
Lkb1, Lmpt, lncRNA:CR31044, lncRNA:CR31840, lncRNA:CR32636, lncRNA:CR32660, lncRNA:CR33218, lncRNA:CR34335, lncRNA:CR42657, lncRNA:CR42794, lncRNA:CR42862, lncRNA:CR43126, lncRNA:CR43287, lncRNA:CR43475, lncRNA:CR43493, lncRNA:CR43650, lncRNA:CR43700, lncRNA:CR43704, lncRNA:CR43715, lncRNA:CR43716, lncRNA:CR43837, lncRNA:CR43857, lncRNA:CR43940, lncRNA:CR43963, lncRNA:CR44091,
lncRNA:CR44092, lncRNA:CR44096, lncRNA:CR44149, lncRNA:CR44199, lncRNA:CR44222, lncRNA:CR44331, lncRNA:CR44339, lncRNA:CR44366, lncRNA:CR44421, lncRNA:CR44498, lncRNA:CR44503, lncRNA:CR44537, lncRNA:CR44547, lncRNA:CR44589, lncRNA:CR44605, lncRNA:CR44620, lncRNA:CR44635, lncRNA:CR44636, lncRNA:CR44651, lncRNA:CR44699, lncRNA:CR44709, lncRNA:CR44712, lncRNA:CR44713, lncRNA:CR44723, lncRNA:CR44776,
lncRNA:CR44810, lncRNA:CR44867, lncRNA:CR44895, lncRNA:CR44936, lncRNA:CR44985, lncRNA:CR45103, lncRNA:CR45168, lncRNA:CR45234, lncRNA:CR45345, lncRNA:CR45363, lncRNA:CR45399, lncRNA:CR45422, lncRNA:CR45478, lncRNA:CR45568, lncRNA:CR45593, lncRNA:CR45640, lncRNA:CR45646, lncRNA:CR45650, lncRNA:CR45820, lncRNA:CR45906, lncRNA:CR45993, lncRNA:CR46061, lncRNA:CR46090, lncRNA:Hsromega, loj,
lola, Lon, Lpin, Lrt, M1BP, Mad, magu, mal, Mal-A5, mamo, mars, mask, Max, Mcad, Mcm2, Mec2, MED15, MED17, MED27, MED30, Men, Mer, MESR4, Mettl5, MFS10,
MFS18, mgl, mgr, Mgstl, Mhcl, Mical, MICAL-like, mip130, mir-2491, mir-2496, mir-375, mir-4962, Mkk4, Mkp3, mlt, Mnat9, Mob2, Moe, Mon1, moody, Mppe, mrj, mRpL20, mRpL23, mRpL24,
mRpL41, mRpS10, mRpS2, mRpS22, mRpS23, mRpS6, mrt, mrva, msi, msn, Msp300, Msr-110, Mtap, mthl1, mthl5, Mtl, mTor, mts, Mur2B, Mur89F, mus312, Mybbp1A, myd, Myd88, Myo95E,
MYPT-75D, Nadk1a, Naxd, Ncc69, ND-42, ND-75, ND-ASHI, ND-SGDH, nebu, nej, Nek2, Nelf-E, Neos, Nepl19, Nepl20, Neurl4, NHP2, ninaG, NK7.1, Nop56, Nopp140, nord, Nrt, nrv1, Ns2,
Nubp2, numb, Nup154, Nup35, Nup37, Nup93-2, nw, Oat, Obp83g, Obp99b, oc, orb, orb2, Orct, org-1, Osi2, Osi24, osp, OtopLa, Oxp, oxt, p38a, p38b, P5CDh1, Pal1,
PAN3, papi, PAPLA1, par-6, pasi1, Patsas, Pax, pbl, PCB, Pde6, pdgy, Pdp, Pdrg1, pds5, peng, pes, Pex11ab, Pex11c, Pex6, Pgant1, Pgant9, Pgk, Pgm1, PGRP-LB, PH4alphaNE1,
phr6-4, Phyhd1, Pi3K21B, pico, Piezo, PIG-F, PIG-K, PIG-L, PIG-Q, pigs, Pino, piwi, Pkn, Pld3, PlexA, PNPase, pnut, pod1, PolD2, Polr2B, pont, POSH, Poxm, PPO3, prage,
pre-mod(mdg4)-AB, pre-mod(mdg4)-AD, pre-mod(mdg4)-AE, pre-mod(mdg4)-C, pre-mod(mdg4)-E, pre-mod(mdg4)-U, pre-mod(mdg4)-V, pre-mod(mdg4)-W, pre-mod(mdg4)-X, pre-mod(mdg4)-Y, prtp, Prx4, psidin, Ptp99A, Ptpmeg2, puc, px, Pyroxd1, pyx, qsm, Rab39, Rab3GAP1, Rab5, RabGGTa, Rack1,
RanGAP, RapGAP1, Rbf2, Rbsn-5, rdgB, rdgC, Rdh, Rdh1, rdog, rdx, Reck, ReepA, Reg-5, regucalcin, Reph, Reps, Rev1, rgn, RhoBTB, RhoGAP16F, Rhp, RluA-1, Rme-8, Rnp4F, row,
RPA1, RpL10Ab, RpL13A, RpL14, RpL17, RpL18, RpL18A, RpL24, RpL28, RpL31, RpL32, RpL34b, RpL36, RpL4, RpL8, RpL9, Rpn3, Rpn5, Rpp14a, RpS14b, RpS19b, RpS21, RpS27, RpS27A, RpS28b,
Rrp1, Rsbp15, rt, Rtca, Rtel1, Rtnl1, rumi, Samuel, Sarm, Sas-4, sau, scaRNA:MeU1b-A234, scaRNA:MeU5-C46, scny, SCOT, Sdb, sdk, sds22, sea, sei, senju, sens-2, SerRS, Sesn, Setd3,
sff, Sfmbt, sgg, shep, sick, Sirt1, Sirt6, Sk2, SkpA, slgA, SLIRP2, sloth1, sloth2, sls, slv, sm, SMC6, smg, Smyd3, SNF4Agamma, sni, snoRNA:Irbp-a, snoRNA:Me28S-A982a, snoRNA:Me28S-G3255a, snoRNA:Me28S-U2134a,
snoRNA:Me28S-U2134b, snoRNA:Or-aca5, snoRNA:Or-CD11a, snoRNA:Or-CD11b, snoRNA:Or-CD11c, snoRNA:Psi18S-1347a, snoRNA:Psi18S-920, snoRNA:Psi28S-1232, snoRNA:Psi28S-2949, snoRNA:U49:66Da, snoRNA:U49:66Db, sNPF, SNRPG, Snx21, Sodh2, sol, sotv, Sox102F, SP2353, sp3, Spase22-23, Spec2, spi, spn-A, Spred,
spri, Sptr, Sptz, spz3, sqh, Src64B, Ssl1, SsRbeta, St2, stet, stg, sti, Stt3A, stumps, Su(P), subdued, sut1, Svil, swa, Syp, Syx4, t-cup, Taf2, Taf5, Tak1,
Tango2, tank, TBC1d7, Tbcd, Tcs5, tefu, Tep4, Tgi, ThrRS, Timp, tin, Tina-1, Tm1, tmod, tnc, Tob, Tom7, tou, Traf4, Traf6, tral, TRAM, Treh, trem, trh,
trio, Trmt6, tRNA:Gln-TTG-2-1, tRNA:Glu-CTC-3-1, tRNA:Gly-GCC-1-6, tRNA:Leu-CAA-2-2, tRNA:Met-CAT-1-2, tRNA:Tyr-GTA-1-7, tRNA:Tyr-GTA-1-8, tRNA:Val-TAC-1-1, trol, Trp1, Tsp29Fb, Tsp42El, Tsp42Eq, Tsp42Er, Tsp5D, Ttc19, tth, Tusp, tutl, twz, tyn, tzn, U2af50,
UbcE2M, Ubr3, Ucp4A, Ufsp1, Ugalt, Ugt302E1, Ugt302K1, Uhg4, UK114, unc-5, usp, Usp12-46, Usp30, ver, Vha68-1, Vinc, Vps33B, wake, wda, Wdr37, whd, wls, wrd, wtrw, X11Lbeta,
Xbp1, Xe7, XRCC1, yin, yki, Ype, yps, Zasp52, zf30C, ZnT63C, zormin
